GO term: potassium ion transmembrane transport
Species: Macaca mulatta
Database: Gene Ontology annotations
Description: A process in which a potassium ion is transported from one side of a membrane to the other.
Identifier: GO:0071805
Synonyms: potassium ion membrane transport
Parent terms: is a potassium ion transport; is a monoatomic cation transmembrane transport
Child terms with annotated genes: potassium ion export across plasma membrane (10); mitochondrial potassium ion transmembrane transport (4); potassium ion import across plasma membrane (32)
Aspect: biological process
Evidence codes: IBA biological aspect of ancestor; IEA electronic annotation; ISS sequence or structural similarity

Genes annotated directly (2):
- HPN (hepsin): involved in, ISS
- KCNK2 (potassium two pore domain channel subfamily K member 2): involved in, IEA; IBA; ISS

Genes annotated directly: involved in, IEA; IBA (26):
- ABCC9 (ATP binding cassette subfamily C member 9)
- HCN1 (hyperpolarization activated cyclic nucleotide gated potassium channel 1)
- KCNC2 (potassium voltage-gated channel subfamily C member 2)
- KCNG3 (potassium voltage-gated channel modifier subfamily G member 3)
- KCNH1 (potassium voltage-gated channel subfamily H member 1)
- KCNH2 (potassium voltage-gated channel subfamily H member 2)
- KCNH6 (potassium voltage-gated channel subfamily H member 6)
- KCNH7 (potassium voltage-gated channel subfamily H member 7)
- KCNK10 (potassium two pore domain channel subfamily K member 10)
- KCNK3 (potassium two pore domain channel subfamily K member 3)
- KCNMA1 (potassium calcium-activated channel subfamily M alpha 1)
- KCNN1 (potassium calcium-activated channel subfamily N member 1)
- KCNN3 (potassium calcium-activated channel subfamily N member 3)
- KCNQ2 (potassium voltage-gated channel subfamily Q member 2)
- KCNQ3 (potassium voltage-gated channel subfamily Q member 3)
- KCNQ4 (potassium voltage-gated channel subfamily Q member 4)
- KCNQ5 (potassium voltage-gated channel subfamily Q member 5)
- KCNS1 (potassium voltage-gated channel modifier subfamily S member 1)
- KCNT1 (potassium sodium-activated channel subfamily T member 1)
- KCNU1 (potassium calcium-activated channel subfamily U member 1)
- PKD2 (polycystin 2, transient receptor potential cation channel)
- SLC12A1 (solute carrier family 12 member 1)
- SLC12A2 (solute carrier family 12 member 2)
- SLC12A4 (solute carrier family 12 member 4)
- SLC12A5 (solute carrier family 12 member 5)
- SLC12A6 (solute carrier family 12 member 6)

Genes annotated directly: involved in, IBA; IEA (40):
HCN2, HCN3, HCN4, KCNA1, KCNA2, KCNA3, KCNA4, KCNA5, KCNA6, KCNB1, KCNB2, KCNC1, KCNC3, KCNC4, KCND1, KCND2, KCNG1, KCNH3, KCNH5, KCNH8, KCNK1, KCNK12, KCNK13, KCNK16, KCNK17,
KCNK18, KCNK4, KCNK5, KCNK6, KCNK7, KCNN2, KCNN4, KCNS2, KCNS3, KCNV1, PKD2L1, SLC12A7, SLC9A9, TMEM38A, TMEM38B

Genes annotated directly: involved in, IEA (51):
ATP1A1, LRRC55, KCNJ3, SLC24A4, SLC24A5, KCNJ8, SLC24A2, SLC9D1, KCNAB1, CNGA2, KCNJ9, ATP12A, SLC1A3, KCNAB3, LRRC38, LRRC52, KCNJ10, KCNJ2, FXYD4, WNK4, SLC24A3, SNAP25, KCNF1, TRAPPC1, KCNJ14,
KCNMB2, KCNK9, CCDC51, KCNE3, TMEM175, ATP1A2, KCNJ16, ATP1B3, KCNMB1, KCND3, KCNQ1, KCNJ12, KCNE4, ATP4A, CNGA4, KCNMB4, MRPS6, ATP1A4, SLC24A1, LRRC26, KCNJ4, KCNMB3, KCNJ5, ATP1A3, KCNAB2,
ABCB8

Genes annotated directly: involved in, IBA (20):
KCNA10 KCNA7 KCNG2 KCNG4 KCNH4 KCNT2 KCNV2 SLC12A3 SLC12A8 SLC12A9 SLC9A1 SLC9A2 SLC9A3 SLC9A4 SLC9A5 SLC9A6 SLC9A7 SLC9A8 SLC9C1 SLC9C2

Further genes annotated to more specific terms (11):
- ATP4B (ATPase H+/K+ transporting subunit beta)
- GHITM (growth hormone inducible transmembrane protein)
- LETM1 (leucine zipper and EF-hand containing transmembrane protein 1)
- KCNJ11 (potassium inwardly rectifying channel subfamily J member 11)
- KCNE5 (potassium voltage-gated channel subfamily E regulatory subunit 5)
- KCNJ13 (potassium inwardly rectifying channel subfamily J member 13)
- KCNJ15 (potassium inwardly rectifying channel subfamily J member 15)
- ATP1B1 (ATPase Na+/K+ transporting subunit beta 1)
- KCNJ1 (potassium inwardly rectifying channel subfamily J member 1)
- KCNJ6 (potassium inwardly rectifying channel subfamily J member 6)
- ATP1B2 (ATPase Na+/K+ transporting subunit beta 2)
